PMC10095465__F1
Homo sapiens, Harmonizome dataset PFOCR Pathway Figure Associations 2024

Apoptotic signaling pathway (Pathway Figure Optical Character Recognition, )

Study: PMC10095465
Link: https://pfocr.wikipathways.org/figures/PMC10095465__F1.html
Set type: pathway
Association: protein-pathway associations extracted from figures in published literature
Measurement: association by literature curation

Genes (11):
- BAD (BCL2 associated agonist of cell death)
- BAX (BCL2 associated X, apoptosis regulator)
- BID (BH3 interacting domain death agonist)
- BMF (Bcl2 modifying factor)
- FADD (Fas associated via death domain)
- FAS (Fas cell surface death receptor)
- HRK (harakiri, BCL2 interacting protein)
- MCL1 (MCL1 apoptosis regulator, BCL2 family member)
- TNF (tumor necrosis factor)
- TRADD (TNFRSF1A associated via death domain)
- XIAP (X-linked inhibitor of apoptosis)
